# CMC4

Organism: Homo sapiens
Source: miEAA, miRTarBase mature

microRNAs (14):
hsa-miR-1236-3p, hsa-miR-26b-5p, hsa-miR-28-5p, hsa-miR-3139, hsa-miR-4768-5p, hsa-miR-520f-5p, hsa-miR-558, hsa-miR-6515-3p, hsa-miR-6817-3p, hsa-miR-6833-3p, hsa-miR-6873-3p, hsa-miR-708-5p, hsa-miR-7110-3p, hsa-miR-942-5p
